# ML243 Analog

Organism: Homo sapiens
Source: Probes & Drugs

Targets (7):
- RORC (RAR related orphan receptor C): biochemical pActivity 4.75
- FTL (ferritin light chain): biochemical pActivity 4.4
- LMNA (lamin A/C): biochemical pActivity 4.85
- RAB9A (RAB9A, member RAS oncogene family): biochemical pActivity 6.5
- NPC1 (NPC intracellular cholesterol transporter 1): biochemical pActivity 6.5
- SMN1 (survival of motor neuron 1, telomeric): biochemical pActivity 5.75
- AMPC: biochemical pActivity 4.05
